# cholangitis

Organism: Homo sapiens
Source: Alliance of Genome Resources disease annotations
Evidence codes: IEA electronic annotation; IEP expression pattern

A bile duct disease that is an inflammation of the bile duct.

Associated genes (5):
- CCL2 (C-C motif chemokine ligand 2): marker via orthology, IEA based on Ccl2 (Rno)
- CXCL2 (C-X-C motif chemokine ligand 2): marker via orthology, IEA based on Cxcl2 (Rno)
- MUC17 (mucin 17, cell surface associated): marker via orthology, IEA based on Muc17 (Rno)
- NRAS (NRAS proto-oncogene, GTPase): marker, IEP PMID:30690835
- VDR (vitamin D receptor): marker, IEP PMID:28146070

Further genes annotated to more specific terms (11):
- ABCB4 (ATP binding cassette subfamily B member 4)
- CFTR (CF transmembrane conductance regulator)
- DCDC2 (doublecortin domain containing 2)
- DNASE1 (deoxyribonuclease 1)
- GNRHR (gonadotropin releasing hormone receptor)
- HLA-DQB1 (major histocompatibility complex, class II, DQ beta 1)
- KRT18 (keratin 18)
- MIR155 (microRNA 155)
- MIR200B (microRNA 200b)
- TNF (tumor necrosis factor)
- VEGFA (vascular endothelial growth factor A)

Identifier: DOID:9446
Synonyms: cholangitides
Parent terms: is a bile duct disease
Child terms with annotated genes: sclerosing cholangitis (12)
